GO term: mitotic cohesin complex
Species: Aspergillus nidulans FGSC A4
Database: Gene Ontology annotations
Description: A cohesin complex that mediates sister chromatid cohesion during mitosis; has a subunit composition distinct from that of the meiotic cohesin complex.
Identifier: GO:0030892
Parent terms: is a cohesin complex
Aspect: cellular component
Evidence codes: IBA biological aspect of ancestor

Genes annotated directly (3):
- ANIA_07465 (kleisin alpha): part of, IBA
- ANIA_11113 (Rad21/Rec8 N terminal domain protein): part of, IBA
- sudA: part of, IBA
